Organism: Xenopus tropicalis
Source: Gene Ontology annotations
Aspect: cellular component
Evidence codes: IBA biological aspect of ancestor

Genes annotated directly (1):
- fcer1g: part of, IBA

GO term: Fc-gamma receptor III complex
A protein complex composed of an Fc-gamma RIII alpha chain and an Fc-epsilon RI gamma chain dimer with or without an Fc-epsilon RI beta chain and additional signaling components. The complex functions primarily as an activating receptor for IgG.
Identifier: GO:0033001
Synonyms: FcgRIII complex
Parent terms: is a Fc receptor complex
